ELK1 (ETS transcription factor ELK1)
Homo sapiens, ChEA3, ReMap ChIP-seq library

Content: genes near the strongest ChIP-seq peaks of the factor, merged over experiments

Putative targets (1454):
MIR4530 U2AF2 ZFP36 JUNB PLEKHG2 CCDC106 MIR5684 PRDX2 ZNF581 ZNF580 MINCR ZNF696 RNASEH2A MED29 IER2 PAF1 STX10 FIBP CFL1 CTSW RHOT2 CCDC85B EFEMP2 MIR4638 STUB1
TRIM41 RHBDL1 GLI4 JMJD8 EPN1 MUS81 FKBP2 FBXL18 PPP1R14B MIR6088 ABHD17A GPR137 WDR24 PLCB3 ZNF784 GPAA1 KLF16 MIR6847 EXOSC4 ZSCAN16-AS1 ZKSCAN8 FOSL1 SNORD96A SNORD95 VEGFB
TOR1A RPS16 WDR90 CYC1 SUPT5H CHMP2A WDR46 PFDN6 MIR6834 SHC1 CKS1B MIR4258 FLAD1 BAD ZSCAN16 MIR6873 UBE2M MZF1-AS1 CYSRT1 DNAJC4 RNF208 USP20 RNU7-1 FOS PTPN6
MIR6807 RGL2 C9orf78 C12orf57 TLCD1 RNF224 SDF2L1 NDOR1 TMEM203 TRIM28 FOSB IRF3 BCL2L12 RN7SL525P MAF1 ALDOA LINC01220 FBRS CIRBP NEK8 ATF4 RACK1 PRR14 TPRN AP4M1
LENEP MCM7 ESRRA KCNK4 B3GALT4 MIDN SLC34A3 CATSPERZ TRPT1 ATG101 RPS19BP1 NUDT22 PPP4C EGR1 ZBTB45 CCNL2 MOGS ZNHIT2 RPL8 SNORD4B MIR6850 ENO3 STMN3 RTEL1 MIR106B
SNORD42A MIR93 MIR25 TM7SF2 CCDC9 CCDC116 PFN1 ZNF34 ESYT1 PTGES3L-AARSD1 TRIM7 ZC3H10 PTGES3L RUNDC1 CIRBP-AS1 MRPL53 RTEL1-TNFRSF6B MIR301B SNORD4A GATAD2A MIR130B SCAMP4 ATP5F1D WDR97 COPS6
ADAT3 PYGO2 ZNF384 HNRNPF SHARPIN YDJC RPL41 ZBTB7B SNORD3J RN7SL395P MRPL49 REXO1 FAU MALAT1 MIR200CHG ZNF517 FBXL16 AURKAIP1 SNORD42B MIR200C VPS52 RPS18 TBC1D17 MIR141 TRMT112
PRDX5 WBP1 ZNF3 ZNF497 RNA5SP473 ZNF837 PNKP TUBB4B AKT1S1 SLC25A11 TRAF4 RN7SL657P RPL23A RNF167 FAM32A CAP1 ING1 RWDD2B CBARP ZNF213 INO80B-WBP1 RNU11 INO80B CARS2 PIGO
MRPL20 FAM174C RAB34 ZNF213-AS1 P4HB MCRIP2 RPL27 SNORA3A SNORA3B EGR3 PHF23 RPL27A METTL26 PIH1D1 ALDH16A1 GABARAP RPS5 SCARNA12 ARHGDIA STOML2 TTC31 ELP5 MIR4754 CCDC142 CEP95
CTDNEP1 AP1M1 TOR1B TAF12-DT COPS7A TAF12 U2AF1L4 MGRN1 USP16 PIANP ERCC1 BCL2L1 PSENEN LIN37 SCAF1 FBXW9 PRMT1 UBALD1 MIR5047 MIR3064 DHPS FLT3LG CATSPERH DDX5 VPS51
TERC CBX8 NPW ZNF598 SRF MIR6751 MZF1 BAG6 ABALON IGFLR1 POLG2 APOM MYL12A PHB2 B3GAT3 C6orf47-AS1 CNPY4 EMG1 OPLAH BBC3 TLCD3B ZNF487 TAF6 HMBS C6orf47
A1BG RRAS CZIB MTA2 RAD23A TAPBP RNU6-781P A1BG-AS1 RN7SL219P ZNF7 CSNK2B SACK1H ROM1 CIMIP2A MIR4664 IQANK1 VPS11 EML3 DVL2 SNHG11 TUFM SH2B1 ZNF865 LINC01977 UBA52
NACC1 PTOV1-AS2 GPANK1 POLD1 PPIL2 MIR6515 PBXIP1 ACTRT3 MRPL24 RPL24 SNORA71E TBL3 METRN TRMT1 CALR MYL12B TXN2 SLC27A5 NOXO1 GFER ZSCAN22 SNORA60 ACTB EIF2B4 SNX17
SNORA70 FARSA GGA1 NAPSA PNN SYVN1 SLC33A2 POLRMT MIR4721 ZNF787 SYNGR3 ARL16 CUL9 METTL23 JMJD6 ZKSCAN5 MIR6806 ZNF394 HGS RPL10 MYL6B SPATA2L ZBTB22 KXD1 ISG20L2
GMEB1 MIR4750 UNC45A RNU6-416P MAD2L1BP ZDHHC5 SECISBP2 MYNN GTPBP2 NR4A1 ZFPL1 METTL25B MLX LBX2-AS1 TRAPPC6B CDCA5 ZNF205 MIR132 MIR212 OVCA2 LBX2 MAP1LC3B ANKRD13D MRPL40 RNF225
NUTF2 MIR3190 KIAA0753 TBX6 CDT1 TXNDC17 SSNA1 ZNF628 FIZ1 CENPT ANAPC2 ZNF513 GP1BA MIR6786 STPG3 HSPB6 WFIKKN1 ZMYND8 PROSER3 GPT PRR7-AS1 NDUFS5 MBLAC1 RNF151 PROCA1
FARSA-AS1 SNHG17 APRT ZBTB11 IPO4 PARD6B CLDN15 GTF3C2 ING4 TUT1 PRR7 RPL13A RPS19 TM9SF1 MIR3153 MRPL12 NHERF2 ATP13A1 CUTA LTN1 PER1 TMEM250 MIR4736 RN7SL693P PA2G4
RECQL4 CKS2 NAT14 LRRC14 COASY LY6G5B HDDC3 MIR4749 ZBTB11-AS1 FBXL12 UBL5 FBXO31 SNORA78 GATAD1 ZNF524 TSEN54 SPAG7 ANTKMT SNHG9 MIEF1 CLDN7 PCGF1 IFI35 SERTAD1 RNU6-481P
RPS2 TMEM167B RNU6-1337P WDR83OS MED31 THAP11 C17orf100 CASKIN2 CHERP UTP23 SLC17A7 BFAR PARN HIRA HMX3 SYNGAP1 STPG3-AS1 HYOU1 LINC02166 TBP SNORA71D C22orf39 MIR589 EIF3H CDK5
MNT SLC4A2 ANAPC11 TIMM10 MXRA8 PSMB1 CRK ALYREF C11orf68 NELFE SKIC2 LYPLA2 CIB3 DRAP1 SLC39A13 ZNF251 EMD ELK4 PPP1R13L SNORD41 MIR5088 OGFOD2 FGF22 FERMT3 TPX2
POLR1G RN7SL605P INAFM1 HIC1 CREB3 TLN1 SNORA64 BHLHE40-AS1 BHLHE40 PPM1N MIR6853 MCL1 SCARNA2 DDX55 LRRC8A CCNL1 LSM5 AVL9 LINC02560 C9orf50 BUD13 EDC4 OXLD1 NELFB ZNF446
GADD45GIP1 MYL6 KYAT1 RPL7A SNORD24 SNORD36B SNORD36A SNORD36C MED22 SURF2 COG8 SURF1 WHR1 NIP7 SNORA10 TRIM66 PRCC APBB3 RN7SL146P SLC35A4 CCDC137 DXO SNORD32A PHF1 H4C9
SUPT4H1 SAMD10 MIR6831 MIR6864 PLOD3 MIR142 H2AC11 CPT2 VAMP2 H2BC11 PDF DNAJC7 PRPF6 SSC5D ATN1 PTOV1-AS1 DAXX ZNF101 GALE PSMC3IP ZNF629 ZNHIT1 MFSD11 MIR6865 ZNF512B
ZNF584 FLNA MIR6797 ASIC3 PUF60 ARL6IP4 TRMT2A RNA5SP146 SNORD33 TMEM134 VPS9D1-AS1 MIR1236 SNRPG ZPR1 MIR4520-1 CDK10 MIR636 H2AX LRRC24 MAGOH CORO1C SRA1 ARC TSSK4 SNORD34
DDA1 FIS1 WDR37 PGAM5 TIMCC TRIM52 COMMD5 ZNF324 LMNB2 RTKN FANCG TRIM52-AS1 LLGL2 RANBP1 GANAB SNORD35A SNRPD1 IDI1 ABHD8 CPSF1 PTOV1 MBD1 GNL1 SRSF2 ZFP41
PRR3 TPD52L2 MYO1C LINC01962 TAF13 ABCB9 TLX2 PPAN GFUS RPS7 C8orf82 CXXC1 PPAN-P2RY11 SURF6 ERVK3-1 DPY19L3 NDUFB10 PTP4A2 RPS6KB2 REX1BD FBXL19 SNORD105 ZNF689 MIR6816 SNORA9B
FBXL19-AS1 ZNF548 C11orf98 ZNF276 CSKMT NKIRAS2 PIEZO1 SNORA57 MIR6855 ADAMTSL4-AS1 VPS9D1 GP1BB BAIAP3 ZNF184 DNAAF2 RPLP2 SLC43A1 PIDD1 YPEL3 LINC01775 SNORD105B RN7SL573P MIR6846 HMX2 TSPOAP1
ZFP36L1 WDR83 GSK3A LINC00449 BBLN AIP TSR3 GNPTG WDR1 KAT5 MAN2B1 SLC35E1 PTPRCAP RPS6KB2-AS1 BRD9 KDM5A LINC01232 CORO1B PPIL1 CCDC77 DPP8 GARRE1 RPL3L SLC39A4 TRIP13
TM9SF2 ABCB8 TFAP4 ATP5PD P2RY11 CTDSP1 CLCN6 RNA5SP155 SLC35B2 SF3B6 FAM228B LENG8-AS1 CD79A PITHD1 ELOA-AS1 ZNF668 LENG8 RSPH9 INTS5 ESCO1 SNORD118 ZNF646 CDC37L1 CDC37L1-DT SNAPC4
AARSD1 MIR6845 MIR6743 SNORA52 PPP1R16A NQO2 SNORA71C MIR4647 LINC01011 GON4L LYSMD1 MRPS21 ZNF444 PDE6G PYCR3 MTHFR SYT11 SRRT GBA2 KCTD2 TOMM6 RGP1 EFNA2 PSMD12 POLD4
IQGAP1 RIC8A KCTD20 PXT1 BET1L CHMP4A UXT-AS1 MIR5695 ABCF1 UXT FRS3 ABHD16B MRPL27 EME1 MIR6849 MIR1234 ELK1 PRICKLE4 LAMTOR1 PSMD13 ATOSB ASB6 RAB11B ANGPTL6 FOXH1
MIR23A SIRT3 H2BC12 CCDC88B DPH2 RNU6-362P MIR27A NSUN6 TMOD4 MIR4487 ARL5B MIR24-2 H2AC12 TMEM107 PUSL1 C2orf68 TMEM150A USP39 EIF3G MIR6752 RAB11B-AS1 SURF4 CHAMP1 RNU5E-1 NRBP2
BIN3 SYCE2 PPP1R27 MIR4999 MDP1 GRWD1 PSMA3-AS1 EIF1AD ARMH4 ACAP3 IMMT BANF1 PIN1 PSMD8 RNASEH1 STKLD1 RNASEH1-DT ZNF24 RNU5E-4P MIR3143 UQCC3 MEGF8 ARID4A MIR3189 CHMP1A
SPATA33 LSM2 RPL6 FAM3A APOA5 PTPN11 SERTAD3 PRX OST4 BCL10 RNF126 GTF2H3 OCEL1 EIF2B1 THAP7 TAF10 C6orf89 HCN2 ADNP SCYL1 IBA57 TRIB3 MIR6727 THAP7-AS1 MCRIP1
PPIL4 IBA57-DT ILK UCKL1 ARHGEF1 SBNO2 RRP8 KIFC1 BUB3 TMEM223 ECH1 LINC01311 ADNP-AS1 MAPK15 GRK2 MIR6883 MIR6514 SF3A3 MIR26B SNRPA1 ZNF230 XKR7 HSPA1L HSPA1A TMEM208
FBXL9P RNU6-510P GPR152 PEX12 CABP4 NFKBIE SPATA6L RN7SL600P MIR939 ADO HAGHL RNH1 PSMC3 CCDC78 RAD9A ZNF250 VPS28 ZNF165 GPR108 TRIP10 HSP90AB1 MRPL10 LRRC46 ATG9B SEC16A
PPP1CA RNF181 C9orf163 YPEL4 PAIP2 AP2B1 TMEM179B LBHD1 DVL1 GDF15 MIR7155 STK11 SSU72 TPM4 SSH3 EGR4 ZNF225 KCNJ14 VARS1 SS18L1 PSMA7 MIR6748 RMND5B PARK7 RTN2
RNU6-450P MIR4779 ERCC6L2-AS1 TSPOAP1-AS1 ZDHHC4 DDX39B-AS1 TRAPPC10 ZNF593 ARF4-AS1 MIR324 DPP9 DDX39B C19orf25 SNX32 MIR6791 CTF1 UBXN1 RBM22 TSC2 MIR6808 ERCC6L2 MIR21 ATP6V0B UBE2F-SCLY ZKSCAN2
INTS15 CYTH2 UBE2F CBX4 MRPL35 MIR6893 CWC25 EEF1D SMARCC2 CIART DPH1 BCL7C NTHL1 PLPP6 THEM6 PTTG1IP CHMP5 SCRIB STX5 SNORA71A IKZF4 MIR4727 TAF11 P2RX6 IKBKG
ANKS1A MLLT11 TONSL-AS1 BAG1 JUN MIR762 PMPCA ENTR1 GJC2 UFD1 DNAJC2 ZNF79 PITPNM1 NEDD8 NEDD8-MDP1 GMPR2 RN7SKP239 RPS11 ANAPC15 GUK1 NOP14-AS1 SLC75A1 MIR6875 SNORD84 JUN-DT
ARF4 CLP1 NTMT1 DQX1 TIGD5 RN7SL566P RAB8A CDC45 ZNF460 PSMC2 ZNF222 SNUPN RPL18 C1orf232 ADCK5 SPHK2 TAS1R3 ISOC2 RNU6-341P ZNF460-AS1 HTRA2 FHL3 RN7SL473P N4BP3 KDM3A
INTS11 TRIP6 TONSL ORAI3 CPTP LCN2 FASN G6PD COPS8 PXMP2 ZNF221 TMED6 AUP1 HEXIM1 TUBB LONP1 USE1 ATP6V1G2-DDX39B HSD17B1 POLE PNPLA2 SEC24A MAK16 ZNF12 CATSPERD
MEA1 DBN1 KLHDC3 RN7SL850P SPRED2 NFKBIL1 VMA12 FKBP8 DPM1 POLDIP2 POGZ LRRC25 EMILIN1 SELENOS SUPT6H LINC01855 SDF2 SNX33 MOCS3 SLC25A10 CDK2AP2 CYB561A3 EXOC3 EXOC3-AS1 TMEM138
MIR3960 SYCE3 MYL11 CDK9 HSPA1B MIR4505 ZNF274 ALKBH4 LRWD1 TBC1D10B OR7E47P NRSN2-AS1 SAR1B NXF1 TAFAZZIN SNORA77B WDR74 RNU2-2 UTP11 ZNF224 KIFC2 RNU6-118P RNU7-125P ARID3B HNRNPL
PPIG MDC1 ZFTRAF1 MXRA7 DAND5 UCKL1-AS1 IER3-AS1 LRRC59 DCLRE1C MEIG1 SIPA1 MIR4489 FLOT1 IMP3 ARPC4 ATP6V1G2 TADA3 FAM168B DDX27 ZNF623 E2F4 ARPC4-TTLL3 TINF2 RFC4 CLDN6
MIR5090 IER3 RNASEH2C DUSP5 CARNS1 MIR937 MIR4690 NPB SNORD35B PDRG1 SETD5 DNASE1L1 REC8 ERF NRSN2 PITPNC1 VCP CDC42SE1 RNU6-1311P UBE2I SLC25A1 GABPB2 ERLIN2 ZNF687 MIR4519
SNORD7 MIR328 ELMO3 MHENCR NFX1 CLTB EME2 MRPS34 RNU5E-10P CELF1 RN7SL652P NDUFS3 PTPMT1 MGAT2 C2CD2L TIMMDC1 ARHGAP4 FOLR3 KBTBD4 FASTK MIR762HG THOC6 NAA10 TANGO2 RPL36AL
TNFRSF12A RRP36 PURB ARVCF HCFC1R1 RAB2B MRPL38 RALGAPB MADD GMEB2 RABGEF1 BLTP2 SNX1 ZNF324B CIAO2A OAZ1 TMEM151B MIR1908 BATF2 JSRP1 B4GALT2 SEPTIN5 CST6 RECQL5 TOX4
DPM2 CD2BP2 SAP30BP TRAPPC9 UBR4 TBC1D10C ZNF121 LENG1 MRPS23 SNORA71B TRAPPC2B ZNF547 ARK2N LRRN4CL UFSP1 SREK1 FBXL5 ZBED11 FBXL6 LRP10 MSRB1 TMEM145 TMUB1 ASPSCR1 KIAA2013
ANO8 MIR5004 NUMA1 GTPBP3 C4A ST20-MTHFS ST20 ZNF155 KMT2B THUMPD3-AS1 DDB1 SH2D3C AP2S1 MAP3K11 NOP16 PGS1 EPB41 SYF2 PCNX3 ACP2 AGBL5-IT1 ADM5 HIGD2A ZSCAN21 PFKFB3
DAPK3 ZNF75A ZNF48 UBR7 GON7 GADD45B LRTOMT MIR4723 PDE12 DTYMK ZSCAN10 TIGD7 ZBTB26 LSM14B MRPL34 NME3 ST20-AS1 RN7SL309P EIF2AK1 ZNF778 GMIP C11orf24 EXOC3L1 ANKRD65 PLOD1
EIF4EBP3 CLDN9 ZNF23 ARPC5L NR1H3 EEF2K PIK3R2 RPL35 NUBP2 UBE2V2 PTMS MRPL58 RNU6-111P NOTUM SMTNL1 ZNF530 TP53I3 WDR55 YRDC FBXO41 SNHG32 CPT1B PSRC1 RNU6-1238P PPIH
CYB561D2 CATSPERQ NPRL2 ING5 CACYBP GEMIN7 MAP3K14 ZDHHC8 MARK4 TIMM29 APH1A LYL1 RN7SKP64 YIPF2 RPF2 PDCD2 FAF2 LRRC20 IPO13 FAM234A TTC16 NR2F6 HEXIM2 FANCD2 EIF1
MOSPD3 GLB1L FNDC10 STK16 SMARCD2 SLC52A2 ZNF296 NANOS3 ARL2 MAPK1IP1L ARL2-SNX15 BBIP1 RN7SL502P TMEM41B ZMYND10 SUDS3 FADS2 TMEM258 FBXW2 ZNF669 MIR6726 CFAP36 SNRPB2 POMP SACK1E
MDH2 FEN1 SNORD117 SAXO1 BTAF1 RRAGA CIB2 UBA2 TUT7 LYRM2 RIPK1 STYXL1 DGUOK STK4 OFD1 EXOC2 STK4-DT ADAM17 NCSTN RPS6 RNY1P12 TM2D3 TGM1 SNORD48 PTER
IDH3A PRMT3 MUL1 MIR4321 MAPK8IP3 TRAPPC2 CSNK1A1 ARHGAP1 WASL AFTPH COPA ZNF558 TAF7 POLDIP3 CHKB-CPT1B C1orf122 WDR45B MBD3L1 MIR611 STAM2 RN7SL353P SLC2A4 TPP1 ZNF408 ZNF594
NRAS RTN4RL1 DDX49 COPE P3H1 ZFP62 CHKB-DT RNPEPL1 SHOC2 VPS72 ERH MIR4657 RABGGTA MAN2C1 AMH ZNF252P-AS1 DCAF10 MAP3K7 C1orf50 RNU12 DGKA ARHGEF37 HACD3 CNKSR1 CLCF1
ZMYND10-AS1 DLG4 MTNAP1 RASSF1 SLC39A9 HOMER1 FAM174B MRI1 C19orf53 COPS9 HSPE1 RALY SNRPB C1orf54 ZNF134 SLC30A7 CARD9 EXTL2 HSPE1-MOB4 MSMP SCRN2 SHKBP1 PTGES2 PTGES2-DT RNU6-218P
ADRM1 SRGAP3 ANKMY1 ISY1
